# 20179162-Table1

Organism: Homo sapiens
Source: Harmonizome dataset GeneSigDB Published Gene Signatures
Set type: PubMedID
Association: gene-PubMedID associations by PubMedID of publication reporting gene signature
Measurement: association by data aggregation

Genes (14):
- BID (BH3 interacting domain death agonist)
- BCL2A1 (BCL2 related protein A1)
- BCL2L11 (BCL2 like 11)
- BAX (BCL2 associated X, apoptosis regulator)
- MCL1 (MCL1 apoptosis regulator, BCL2 family member)
- BCL2L1 (BCL2 like 1)
- BCL2L13 (BCL2 like 13)
- BAK1 (BCL2 antagonist/killer 1)
- BBC3 (BCL2 binding component 3)
- BCL2L2 (BCL2 like 2)
- BCL2 (BCL2 apoptosis regulator)
- BIK (BCL2 interacting killer)
- BAD (BCL2 associated agonist of cell death)
- PMAIP1 (phorbol-12-myristate-13-acetate-induced protein 1)

Study: PMID:20179162
Link: http://genesigdb.org/genesigdb/signaturedetail.jsp?signatureId=20179162-Table1
